Phenotype: Elevated mean arterial pressure
Species: Homo sapiens
Database: Human Phenotype Ontology gene annotations
Description: An abnormal increase in the average blood pressure in an individual during a single cardiac cycle.
Identifier: HP:0004972
Parent terms: is a Increased blood pressure

Genes with this phenotype in their diseases (8):
- ADD1 (adducin 1): essential hypertension, genetic (OMIM:145500)
- AGTR1 (angiotensin II receptor type 1): essential hypertension, genetic (OMIM:145500)
- ATP1B1 (ATPase Na+/K+ transporting subunit beta 1): essential hypertension, genetic (OMIM:145500)
- CYP3A5 (cytochrome P450 family 3 subfamily A member 5): essential hypertension, genetic (OMIM:145500)
- ECE1 (endothelin converting enzyme 1): essential hypertension, genetic (OMIM:145500)
- GNB3 (G protein subunit beta 3): essential hypertension, genetic (OMIM:145500)
- PTGIS (prostaglandin I2 synthase): essential hypertension, genetic (OMIM:145500)
- RGS5 (regulator of G protein signaling 5): essential hypertension, genetic (OMIM:145500)
